# UCG codon-amino acid adaptor activity

Organism: Nakaseomyces glabratus CBS 138
Source: Gene Ontology annotations
Aspect: molecular function
Evidence codes: ISM sequence model

A triplet codon-amino acid adaptor activity that recognizes a UCG codon.

Genes annotated directly (1):
- tS(CGA)1 (tRNA-Ser): enables, ISM PMID:9023104

Identifier: GO:0033408
Synonyms: TCG codon-amino acid adaptor activity
Parent terms: is a triplet codon-amino acid adaptor activity
